# metanephric macula densa development (GO:0072227)

Organism: Mus musculus
Source: miEAA, GO Annotations indirect mature

microRNAs (9):
- mmu-miR-140-3p
- mmu-miR-329-3p
- mmu-miR-340-5p
- mmu-miR-362-3p
- mmu-miR-466f-3p
- mmu-miR-466q
- mmu-miR-467f
- mmu-miR-497b
- mmu-miR-669c-3p
